Organism: Homo sapiens
Source: Gene Ontology annotations
Aspect: cellular component
Evidence codes: NAS non-traceable author statement

Genes annotated directly (6):
- IGKC: part of, NAS PMID:20176268
- IGHD: part of, NAS PMID:20176268
- IGLC7: part of, NAS PMID:20176268
- IGLC6: part of, NAS PMID:20176268
- IGLC1: part of, NAS PMID:20176268
- IGLC3: part of, NAS PMID:20176268

GO term: IgD immunoglobulin complex
A protein complex composed of two identical immunoglobulin heavy chains of the IgD isotype and two identical immunoglobulin light chains, held together by disulfide bonds. An IgD immunoglobulin complex may be embedded in the plasma membrane or present in the extracellular space, in mucosal areas or other tissues, or circulating in the blood or lymph.
Identifier: GO:0071738
Parent terms: is a immunoglobulin complex
